Organism: Homo sapiens
Source: Harmonizome dataset GO Molecular Function Annotations 2025
Set type: molecular function
Association: gene-molecular function associations from curated gene annotations
Measurement: association by literature curation

Genes (2):
SRSF10, SRSF12

Set: RS domain binding
Interacting selectively and non-covalently with an RS domain of a protein; RS domains are usually highly phosphorylated and characterized by the presence of arginine (R)/serine (S) dipeptides. The RS domain promotes protein-protein interactions and directs subcellular localization and, in certain situations, nucleocytoplasmic shuttling of individual SR proteins. They also play a role in splicing. (Gene Ontology, GO_0050733)
Link: http://amigo.geneontology.org/amigo/term/GO:0050733
